Disease: Fragile nails
Species: Homo sapiens
Database: DisGeNET, all sources
UMLS: C1856963
Class: Finding

Score 0.3 or more (1):
- CARS1 (cysteinyl-tRNA synthetase 1)

Score 0.1 to 0.3 (26):
- COL17A1 (collagen type XVII alpha 1 chain)
- DLX3 (distal-less homeobox 3)
- EFNB1 (ephrin B1)
- ERCC2 (ERCC excision repair 2, TFIIH core complex helicase subunit)
- ERCC3 (ERCC excision repair 3, TFIIH core complex helicase subunit)
- FTL (ferritin light chain)
- GJA1 (gap junction protein alpha 1)
- GTF2E2 (general transcription factor IIE subunit 2)
- HRAS (HRas proto-oncogene, GTPase)
- ITGB4 (integrin subunit beta 4)
- KRT14 (keratin 14)
- LAMA3 (laminin subunit alpha 3)
- LAMB3 (laminin subunit beta 3)
- LAMC2 (laminin subunit gamma 2)
- LMNA (lamin A/C)
- MSX1 (msh homeobox 1)
- PRKD1 (protein kinase D1)
- TRPS1 (transcriptional repressor GATA binding 1)
- RNF113A (ring finger protein 113A)
- TRIP12 (thyroid hormone receptor interactor 12)
- GJB6 (gap junction protein beta 6)
- ATP6V0A2 (ATPase H+ transporting V0 subunit a2)
- SLURP1 (secreted LY6/PLAUR domain containing 1)
- MPLKIP (M-phase specific PLK1 interacting protein)
- HEPHL1 (hephaestin like 1)
- GTF2H5 (general transcription factor IIH subunit 5)
